Organism: Rattus norvegicus
Source: Gene Ontology annotations
Aspect: molecular function
Evidence codes: IDA direct assay; IEA electronic annotation; ISO sequence orthology

Genes annotated directly (4):
- Drd1 (dopamine receptor D1): enables, ISO
- Cetn4 (centrin 4): enables, IEA
- Adora1 (adenosine A1 receptor): enables, IDA PMID:12764156
- Cav2 (caveolin 2): enables, ISO

Genes annotated directly: enables, IEA; ISO (4):
Adra2a, Cetn1, Cetn2, Drd2

GO term: heterotrimeric G-protein binding
Binding to a heterotrimeric G-protein.
Identifier: GO:0032795
Parent terms: is a protein-containing complex binding
